Organism: Homo sapiens
Source: Harmonizome dataset DGIdb Drug Targets 2026
Set type: drug
Association: protein-drug associations by data aggregation and curation
Measurement: association by data aggregation

Genes (16):
- TUBA1C (tubulin alpha 1c)
- TUBB2B (tubulin beta 2B class IIb)
- TUBA3E (tubulin alpha 3e)
- TUBA3C (tubulin alpha 3c)
- TUBB4A (tubulin beta 4A class IVa)
- TUBA4A (tubulin alpha 4a)
- TUBB3 (tubulin beta 3 class III)
- TUBB6 (tubulin beta 6 class V)
- TUBB8 (tubulin beta 8 class VIII)
- TUBA1B (tubulin alpha 1b)
- TUBA1A (tubulin alpha 1a)
- TUBB4B (tubulin beta 4B class IVb)
- TUBB2A (tubulin beta 2A class IIa)
- TUBB1 (tubulin beta 1 class VI)
- TUBB (tubulin beta class I)
- ERBB2 (erb-b2 receptor tyrosine kinase 2)

Set: TRASTUZUMAB BOTIDOTIN
Link: https://dgidb.org/results?searchType=drug&searchTerms=TRASTUZUMAB BOTIDOTIN
